fragile X syndrome
Xenopus tropicalis, Alliance of Genome Resources disease annotations

A syndrome that is characterized by moderate to severe mental retardation, macroorchidism, and distinct facial features, including long face, large ears, and prominent jaw, and has material basis in X-linked inheritance and a loss of FMR1 function.

Identifier: DOID:14261
Synonyms: Fra(X) Syndrome; fragile X-F mental retardation syndrome; Fragile X Mental Retardation Syndrome; Fragile X Syndromes; FRAXA Syndrome; FRAXA Syndromes
Parent terms: is a X-linked dominant disease; is a syndrome; is a Sex Chromosome Disorders; is a X-Linked Intellectual Developmental Disorders
Child terms with annotated genes: fragile X-associated tremor/ataxia syndrome (2); X-linked intellectual developmental disorder 109 (1)
Evidence codes: IEA electronic annotation

Associated genes (4):
- frx1l (FMR1 autosomal homolog 1): implicated via orthology, IEA based on Fmr1 (Dme), Fmr1 (Mmu), Fmr1 (Rno), fmr1 (Dre)
- mmp9.2 (matrix metallopeptidase 9 gene 2): marker via orthology, IEA based on MMP9 (Hsa)
- fmr1 (fragile X messenger ribonucleoprotein 1): implicated via orthology, IEA based on FMR1 (Hsa), Fmr1 (Dme), Fmr1 (Mmu), Fmr1 (Rno), fmr1 (Dre)
- fxr1 (FMR1 autosomal homolog 1): implicated via orthology, IEA based on Fmr1 (Dme)

Further genes annotated to more specific terms (1):
aff2
